Organism: Homo sapiens
Source: Enrichr library Elsevier Pathway Collection
Set type: genes taking part in a curated pathway
Resource: http://www.transgene.ru/disease-pathways/

Genes (70):
AKT1, APAF1, AREG, BAD, BAX, BCL2, BCL2L1, BRAF, CASP3, CASP9, CREB1, CTNNB1, CYCS, EGF, EGFR, ERBB2, ERBB3, ERBB4, FLT1, FLT4, FOS, FOXO1, FOXO3, GRB2, GSK3B,
HBEGF, HGF, HRAS, IGF1, IGF1R, IGF2, INS, IRS1, JAK1, JAK2, JUN, KDR, KRAS, LEF1, MAP2K1, MAP2K2, MAP2K3, MAP2K4, MAP3K5, MAPK1, MAPK10, MAPK3, MAPK8, MAPK9, MDM2,
MET, MTOR, MYC, NRG1, PDPK1, PIK3CA, PIK3R1, PRKCA, PTEN, SHC1, SOS1, SRC, STAT3, STAT5A, TCF4, TGFA, TP53, VEGFA, VEGFC, VEGFD

Set: Growth Factor Signaling in Pancreatic Neoplasms
